Organism: Drosophila melanogaster
Source: Gene Ontology annotations
Aspect: molecular function
Evidence codes: IBA biological aspect of ancestor; IDA direct assay; IEA electronic annotation

Genes annotated directly (1):
- Pld (Phospholipase D): enables, IDA PMID:17156430; IEA; IBA

Further genes annotated to more specific terms (1):
zuc

GO term: D-type glycerophospholipase activity
A glycerophospholipase activity that cleaves the second phosphodiester bond between the phosphate and phospholipid, releasing a phosphatidic acid.
Identifier: GO:0004630
Synonyms: D-type phospholipase activity; phospholipase D activity
Parent terms: is a glycerophospholipase activity; is a phosphoric diester hydrolase activity
Child terms with annotated genes: cardiolipin phospholipase D activity (1)
